GO term: amino acid transport
Species: Candida parapsilosis CDC317
Database: Gene Ontology annotations
Description: The directed movement of amino acids, organic acids containing one or more amino substituents, into, out of or within a cell, or between cells, by means of some agent such as a transporter or pore.
Identifier: GO:0006865
Parent terms: is a transport
Child terms with annotated genes: amino acid transmembrane transport (3); acidic amino acid transport (1); basic amino acid transport (3); neutral amino acid transport (2); L-amino acid transport (3)
Aspect: biological process
Evidence codes: IEA electronic annotation

Genes annotated directly: acts upstream of or within, IEA (15):
CPAR2_403710, CPAR2_100560, CPAR2_106700, CPAR2_101860, GAP4, CPAR2_801820, HNM1, CPAR2_213230, ALP1, CAN1, CPAR2_213240, HIP1, CPAR2_100570, CPAR2_403670, CPAR2_403820

Further genes annotated to more specific terms (3):
AVT4 CPAR2_403640 CPAR2_808640
